# GO0005980 glycogen catabolic process

Organism: Homo sapiens
Source: miEAA, miRWalk GO mature

microRNAs (38):
- hsa-miR-23a-3p
- hsa-miR-24-3p
- hsa-miR-122-5p
- hsa-miR-615-3p
- hsa-miR-335-5p
- hsa-miR-31-5p
- hsa-miR-769-3p
- hsa-miR-375-3p
- hsa-miR-98-5p
- hsa-miR-421
- hsa-miR-27b-3p
- hsa-miR-20a-5p
- hsa-miR-320a-3p
- hsa-miR-7-5p
- hsa-miR-16-5p
- hsa-miR-455-3p
- hsa-miR-215-5p
- hsa-let-7e-5p
- hsa-miR-25-3p
- hsa-miR-10a-5p
- hsa-miR-92a-3p
- hsa-miR-103a-3p
- hsa-miR-191-5p
- hsa-miR-155-5p
- hsa-miR-484
- hsa-let-7b-5p
- hsa-miR-34a-5p
- hsa-miR-30a-5p
- hsa-miR-93-5p
- hsa-miR-744-5p
- hsa-miR-1-3p
- hsa-miR-26b-5p
- hsa-miR-15a-5p
- hsa-miR-124-3p
- hsa-miR-192-5p
- hsa-miR-17-5p
- hsa-miR-149-5p
- hsa-miR-138-5p
